microRNA set: genetic imprinting
Species: Homo sapiens
Database: miEAA, miRPathDB GO Biological process mature

microRNAs (5):
hsa-miR-199a-5p, hsa-miR-221-3p, hsa-miR-212-3p, hsa-miR-425-3p, hsa-miR-199a-3p
